Relations of Homo sapiens ZNF286B in curated interaction databases, through Pathway Commons

ZNF286B interacts with YWHAH (IntAct/BioGRID) [PMID 36931259].